Phenotype: Iridocyclitis
Species: Homo sapiens
Database: Human Phenotype Ontology gene annotations
Description: A type of anterior uveitis, in which there is Inflammation of the iris and the ciliary body.
Identifier: HP:0001094
Parent terms: is a Anterior uveitis

Genes with this phenotype in their diseases (12):
- AIRE (autoimmune regulator): autoimmune polyendocrine syndrome type 1 (OMIM:240300, 1/13)
- ANKRD55 (ankyrin repeat domain 55): Rheumatoid factor-negative polyarticular juvenile idiopathic arthritis (ORPHA:85408, very rare)
- CD247 (CD247 molecule): Rheumatoid factor-negative polyarticular juvenile idiopathic arthritis (ORPHA:85408, very rare)
- FAS (Fas cell surface death receptor): Vogt-Koyanagi-Harada disease (ORPHA:3437, frequent)
- HLA-DRB1 (major histocompatibility complex, class II, DR beta 1): Vogt-Koyanagi-Harada disease (ORPHA:3437, frequent); sarcoidosis (OMIM:181000)
- IL2RA (interleukin 2 receptor subunit alpha): Rheumatoid factor-negative polyarticular juvenile idiopathic arthritis (ORPHA:85408, very rare)
- IL2RB (interleukin 2 receptor subunit beta): Rheumatoid factor-negative polyarticular juvenile idiopathic arthritis (ORPHA:85408, very rare)
- NOD2 (nucleotide binding oligomerization domain containing 2): Blau syndrome (ORPHA:90340, very frequent)
- PTPN2 (protein tyrosine phosphatase non-receptor type 2): Rheumatoid factor-negative polyarticular juvenile idiopathic arthritis (ORPHA:85408, very rare)
- PTPN22 (protein tyrosine phosphatase non-receptor type 22): Vogt-Koyanagi-Harada disease (ORPHA:3437, frequent); Rheumatoid factor-negative polyarticular juvenile idiopathic arthritis (ORPHA:85408, very rare)
- STAT4 (signal transducer and activator of transcription 4): Rheumatoid factor-negative polyarticular juvenile idiopathic arthritis (ORPHA:85408, very rare)
- STUB1 (STIP1 homology and U-box containing protein 1): Autosomal recessive cerebellar ataxia due to STUB1 deficiency (ORPHA:412057, very rare)
